PHLDA2
Homo sapiens, miEAA, miRTarBase mature

microRNAs (38):
- hsa-miR-193b-3p
- hsa-miR-26b-5p
- hsa-miR-548e-5p
- hsa-miR-6132
- hsa-miR-1909-3p
- hsa-miR-6877-3p
- hsa-miR-3135b
- hsa-miR-185-5p
- hsa-miR-1205
- hsa-miR-3692-5p
- hsa-miR-106a-3p
- hsa-miR-4492
- hsa-miR-6828-3p
- hsa-miR-6071
- hsa-miR-8062
- hsa-miR-4306
- hsa-miR-5192
- hsa-miR-16-5p
- hsa-miR-450b-5p
- hsa-miR-6819-3p
- hsa-miR-339-3p
- hsa-miR-30a-5p
- hsa-miR-3926
- hsa-miR-93-3p
- hsa-miR-3652
- hsa-miR-6722-3p
- hsa-miR-3190-5p
- hsa-miR-4480
- hsa-miR-4644
- hsa-miR-5001-5p
- hsa-miR-193a-3p
- hsa-miR-548s
- hsa-miR-4430
- hsa-miR-3195
- hsa-miR-4498
- hsa-miR-762
- hsa-miR-6836-5p
- hsa-miR-4446-3p
